Set: MECOM
Species: Homo sapiens
Database: Harmonizome dataset ChEA Transcription Factor Targets
Description: MDS1 and EVI1 complex locus. The protein encoded by this gene is a transcriptional regulator and oncoprotein that may be involved in hematopoiesis, apoptosis, development, and cell differentiation and proliferation. The encoded protein can interact with CTBP1, SMAD3, CREBBP, KAT2B, MAPK8, and MAPK9. This gene can undergo translocation with the AML1 gene, resulting in overexpression of this gene and the onset of leukemia. Several transcript variants encoding a few different isoforms have been found for this gene. [provided by RefSeq, Mar 2011] (NCBI Entrez Gene Database, 2122)
Link: http://www.ncbi.nlm.nih.gov/gene/2122
Set type: transcription factor
Association: target gene-transcription factor associations from low-throughput or high-throughput transcription factor functional studies
Measurement: association by data aggregation

Genes (1790):
CD37, RIPK3, ABRACL, CSTF3, P2RY12, PRKCD, LRWD1, DENND4A, ADCK5, SNX3, ID1, ISY1, CTSG, RAB5IF, NCF2, CLSTN3, CXCL2, TMEM40, PITHD1, TDG, ACAT1, TUSC3, ACBD4, CNIH4, NOXRED1,
GGCT, TMEM258, RPE, ACAP2, OLR1, SLC38A12, MRI1, FUT7, NFATC1, PTPN6, MICALL2, PLEK, GGT5, NADK, AAMDC, PGAM1, TALDO1, HDAC7, ASIC4, TIMMDC1, MTDH, PPP1R18, TEF, NLRP6, FLAD1,
CTSE, SPACA9, PIK3CB, SAYSD1, KEAP1, PSEN1, HYCC2, CALHM2, ZFP1, FAM110A, HAVCR2, OSBPL8, PTGER4, PCNX4, VAT1, MCUB, MYO5A, MYL6, EML4, ZNF426, PKD1L3, SMAD1, SNAP23, CLN5, OTOS,
DIDO1, CTPS1, RICTOR, CCDC106, BRD9, RTN4, PROKR1, HCST, HK2, MFNG, PPP1R15B, ARRB2, SIGMAR1, CD160, PBX3, GAS2L1, AS3MT, RRAGA, HSPB9, DDX21, AQP9, PCDH7, ABCC5, FKBP15, ROGDI,
LIMK2, MEX3B, MTUS1, STAT6, ARAP1, ICAM4, DEPDC1B, NCOR1, ATAD2, ARL4A, TNFSF14, AGAP1, MIA2, DESI1, PCYOX1L, FBXO7, ANKRD44, JUN, TOMM40, SNORD17, SH2B2, SDHAF1, P2RX7, BTF3L4, NUP210,
NRDC, SP1, MON1B, ARID3A, PRSS58, ARHGAP30, RRBP1, AFG1L, CGAS, PEX11B, ZBTB5, CLN6, HTT, PIGM, MARS1, ATP2A3, POLR2H, CLIC1, ZNF790, SEC14L2, INTS12, MUS81, DCTN6, KCNA3, RCOR1,
CEP295, NIT2, GLS, KDM5C, LUC7L, BCO2, LY6E, HAPSTR1, CDC14A, HMGB3, PSD4, ZDHHC14, FCGR2B, PLA2G15, PIGY, RNF13, BAZ1B, RNF166, PPP2R5A, CCT3, PRR7, RNF149, FAM107B, HEMGN, NAGA,
CRLF2, ARHGAP25, RIMBP3, CCNY, ZC3H12B, PLCL2, AFG3L1P, IRAG2, BID, TGM1, INO80B, RAB43, REL, IL6, RAN, MED17, NEAT1, GNG10, ERICH1, FOSL2, PRKAR2B, WNT6, CCDC88B, CDKN1A, ST7,
PHETA2, ZNF830, NUP54, RAP1A, TBC1D1, RALB, HIVEP2, TMEM71, LPCAT3, DERL1, CLN8, N4BP2L1, TMEM140, SMC4, KDELR2, MOB3A, MOSPD3, LANCL2, IVNS1ABP, KCNK5, DGKZ, EYA2, PIK3CD, TRIM65, GET3,
NUPR1, WDR75, ARFGEF1, TEX261, ARL11, PDLIM2, DVL2, NSUN4, MACIR, TMC8, SERBP1, IL3RA, KLF7, OAZ2, UBN1, MAK16, PPP1R14B, HACD3, GP1BA, RGS2, KMT2A, GBX2, ADAMTS13, ADGRE5, BCL2L1,
NUDT3, OSBPL2, RIGI, SAPCD1, TNIK, CISH, VIM, BIRC3, LYSET, GP9, KRTCAP2, GCNT2, ZNF687, SSH1, CCDC97, SEC31A, DCLRE1C, SCAMP4, ELOVL1, MYO1H, NPTN, RGL2, LIN54, SELL, RNF145,
FGL2, IGSF6, ARHGAP4, VEGFA, ZSWIM3, TIA1, PTPRC, MIR33A, IMPDH1, BET1L, CLCN4, RAC2, PRKG1, BIN3, ATP8A1, ATP5F1B, RUSC1, FGD3, ACBD5, H2BP2, UCP2, SCAND1, UVRAG, CLEC10A, WNK1,
CLEC4E, CREG1, AKAP8, HSPBAP1, SOAT2, INTS9, CDC16, BTBD19, MAP4K1, KRR1, EMD, SARAF, FBF1, SLAIN2, RASSF3, APPL2, GLIPR2, SMIM3, MINDY2, CLN3, ZNF217, TNFAIP3, P2RY1, API5, TRIM8,
SYPL1, UBR4, HNRNPR, LMO2, CTSL, VASH1, CORO1A, ITPR2, DSCR8, LILRB4, GBP3, CARD9, ZNF574, PF4, PGLS, PI16, PHF21A, HAAO, G3BP2, CAB39L, RCN1, UNC119, FLCN, SLC1A4, SLC35E2A,
TTPAL, NGDN, SLCO4C1, OCRL, ANKRD39, GDPD1, CARD19, GPR174, MYCT1, HNRNPC, LIG4, SLC49A3, WNT10B, ARHGDIB, NFE2L1, RAB4A, PTPN7, CTBP1, MRTFA, MBNL1, DNAJB4, CNNM4, BACH1, TOP2B, LY75,
CD53, PEX2, TMEM217, CDK14, MCM6, CXXC1, ANGPT1, FAM53C, MRO, PIP5K1A, L1CAM, C1orf162, ACSL4, CYP4X1, PRTN3, MOB1A, PLD3, RFTN1, SLC7A7, MRPL52, RAB8B, BORCS6, AP2A1, F5, LRRC49,
MAPK9, TLN1, ELMO1, RAP2B, GFOD1, INTS1, TSPO, DENND4B, POLK, VKORC1L1, RGS14, MGME1, BRI3BP, TFR2, LCP1, CIROZ, RMI2, RSU1, GRPEL1, MAP3K5, TUBB, GOT2, IFI27L1, SLC66A3, IFITM3,
RAD54L, INAVA, TSPAN3, ARL6IP5, SLC26A9, IMPA2, NAA38, MYCBP2, R3HCC1L, GOLM1, SUCO, DDIT4, FAM174C, SLC9A8, XYLT1, RAB11A, PPP6R3, UNKL, AHDC1, VCAN, LDHA, LRP8, DOCK10, GIPR, ZNF622,
PXK, HECTD4, RBP2, CD274, GBF1, ETV3, GNE, SNCA, MSN, CYFIP2, LFNG, TNFRSF1A, TXNIP, TAOK2, UBXN4, CD52, SLA2, TNF, NOMO1, MYO1C, DLST, CCDC77, ZMIZ1, KPNA4, GALNT11,
GP5, RBBP5, FLNA, PYCARD, ATP8B4, BLM, XPO1, CASP2, GNGT2, MNT, ASCL4, EIF1B, GRK4, ARHGEF1, STAU1, RAMAC, CCDC12, ZNF740, WWP2, SQOR, KLRD1, TPP2, PRDM1, RNF38, MED4,
SP2, CCNDBP1, SARS1, IL2RG, PPIP5K2, MTF1, ITGA4, KRI1, PRADC1, IPMK, RAB11B, CERS5, UBLCP1, SCD5, HIPK2, LRCH4, PIF1, SLC30A7, HEXIM1, MPL, TSPAN32, TIMELESS, NCEH1, DET1, HMG20A,
TCEA2, CSGALNACT2, SLC6A6, CYTH1, MINDY1, SMAD7, SH2D3C, DPP8, PTP4A3, ATP6V0A2, SLC2A9, IRF2BP2, CHMP2B, WNT11, TRAPPC10, PRKAG2, OARD1, ZNF704, GPR55, LIMS1, NDRG1, FBXO33, RINT1, SLAMF9, STK10,
VPS33B, YBX3, TIPE2, TEFM, LRMDA, PECAM1, SLC12A6, NUS1, RASAL1, NUCB1, TMX1, ATP2C1, PARP16, POLR2A, SHMT2, NCKAP1L, MCFD2, AMPD2, GPR150, C5AR2, CDC42EP1, YARS1, DNASE1L3, MORC3, NLRX1,
SMIM14, EDEM2, BNIP2, TLE3, FLI1, ABCD4, EDEM1, TAF13, STIM2, ADCK2, ATP2B1, MRPL47, HNRNPL, PEAK1, PRSS53, PLEC, NT5C3A, ARL8A, CMTM3, PSMD12, PAFAH1B2, LSM6, ARF4, TMEM59, SHOX2,
GRIA3, CARM1, PREB, PEX26, LTB, FERMT3, LTO1, TRRAP, ZNF148, ALDH2, EXTL2, JMJD1C, PRAMEF8, PRRC2B, MUC20, TMEM154, LSM14A, SLC48A1, IFNE, VAMP5, ALOX5AP, SERTAD1, UBE2W, TTLL10, NSD3,
GNAT2, PPP1R15A, SRP9, POPDC2, RFX3, KAT2B, P2RX4, INTS15, LDLRAD4, PKM, WASF2, GAB3, SRF, PAQR7, MEAK7, ASXL1, TAOK3, ATP8B2, HIRA, SIRPA, BACC1, PTPRN, AGFG1, PRKCQ, MPP4,
COX5A, TEX2, ARPC5L, EXOSC4, TRABD, SIAH2, SPHK2, RASSF2, CSF2RBP1, TRA2A, PACSIN2, ZNF592, CPD, KAT6B, CD244, LYST, RPL39, PPIF, DCAF12, CAP1, PSTPIP1, FES, ZFYVE16, RSBN1, PRDX6,
MYH10, TMCC2, IL40, USP18, SPNS3, CLASP1, AFTPH, CHST11, MRE11, UBA7, XRCC4, NAPEPLD, MYLIP, SLBP, ESCO1, RUBCNL, RABEPK, C16orf54, HRC, FYN, FRYL, AFF1, TRIM11, KCNK6, EAF1,
PER2, ST8SIA4, DENND1C, MIR142, RNF41, MBNL2, ENTPD5, ASL, DTWD1, KLHL18, MC1R, ANXA11, RPS20, MFSD2B, PKIG, B9D2, NFE2, LARP1B, MAP3K20, ITPRID2, TMEM64, ISCA2, ITGB3, IPO7, ADCY7,
CDK19, GMFG, AMER1, IDNK, SLC2A6, CLEC4D, B3GNT7, TANK, TMEM41A, MTCL2, PAXX, ZNF169, RRP8, DAPP1, ACOT8, LEPROTL1, F2R, CCT7, AKR1E2, ZBTB41, PFKP, SYK, ASS1, NTNG2, ITM2C,
WASHC4, VEZF1, PIKFYVE, COPZ1, AREL1, TSPAN31, SLC14A1, RNH1, XRCC6, LAIR1, EDC3, EIF2AK3, CCPG1, PACS2, TMEM176B, P2RX3, HDAC5, GAPVD1, EIF3C, MLLT11, TCERG1, ZNF710, TNFRSF21, STRADA, KCNAB2,
PGLYRP1, BNIP3L, IL12A, SLC46A3, ST14, PGGHG, AP4E1, LRP10, ERCC6, WDR37, CSK, ZNF503, UBXN8, RAD52, SKAP2, SCAF8, TRIM58, ZFR, TCP11L1, RANBP10, MALT1, SCARB1, HSPA4L, PHLDB3, RPL27,
TOPBP1, IFIH1, POLI, EXD2, INPP4A, ZNHIT2, TNFAIP2, EXOC3, RNF130, CCL3, CNBD2, NXN, TIAM1, TRAFD1, MIR223, NOL4, RPL7L1, LBH, CD69, TRAPPC6B, SETD7, LNX2, PPP3CA, F2RL3, PODNL1,
MARK2, MRM1, SLC9A9, SKP2, PEAR1, B2M, CARS1, BBX, PSPH, SYF2, ADAMTS3, DPF2, TES, STARD3NL, FOXP1, DUSP19, STIMATE, ACTR10, CSNK1G1, UBXN1, THY1, HEG1, PRMT9, SMAP1, RAP1B,
PARPBP, HMGN5, JMY, RPS27L, CHCHD5, PNKP, CIDEB, RBM43, DEF6, POU4F2, HTR2A, GATD1, VPS16, F2RL2, BORCS7, SPATA31D3, CAPG, EXTL3, INTS11, STAP1, TWF2, PES1, EBI3, RTKN, PML,
CCDC134, ZNRF1, GFI1B, CALCRL, OSM, ARHGEF40, TNFSF10, BLTP3B, SRP19, ZNF335, MEF2A, PACC1, PCK2, ADGRG1, GPRASP1, CENPW, ENTPD7, SLC25A24, TGIF1, PYCR2, RAB5B, KDM2B, ESYT1, DCLRE1B, CCDC28B,
MAPK14, CD151, CLEC7A, SGK1, PTPRVP, PDIK1L, RPL14, TRAPPC9, C3AR1, MIS18A, ZNF672, ARAF, NIN, SSX2IP, BPTF, CKS2, KCNE3, ITPK1, MTM1, TMEM150B, PRDX1, ETV6, THAP6, RGS18, PLEKHO2,
ENTPD4, CEP350, VPS26C, RABGEF1, CAST, TOGARAM1, ZNF839, CYRIB, TUT7, HELQ, ITGA2B, OSTM1, NRBP1, ZNF526, CCDC15, WDR44, VWA5A, RBBP8, WDHD1, SMARCA2, FBXO36, SPNS1, IL10RA, SPAG9, SEC11C,
IL10, TOMM5, CD200R1, UBXN7, CLTB, ERO1A, EIF4E2, SNUPN, ACBD6, MRPS16, NLRC4, NRROS, TMEM179B, SH2B3, MGST2, SIGLEC5, BZW2, HK1, DENND5A, FBH1, SRXN1, RNASE4, UBE4B, TMEM50B, LENG1,
FCER1G, ATP6V1D, ATF6, PTGS1, IKBKE, LCP2, TRIM56, FAR1, GPSM3, B4GALT3, CD84, ARHGAP45, TAB2, PHLPP1, TSPYL3, SLC25A30, FLNB, FAM161B, ACHE, NIPAL3, CCM2, IKZF4, CCNJL, PAQR8, TRIM33,
GPR108, CENPA, VAMP8, TMEM120B, LAPTM5, H4C9, GLRX, CDKN1B, PIGV, TPCN1, HEATR5A, TSC22D4, NAP1L3, WDR13, MCTP2, ACYP1, PRKD2, SIPA1L1, SETD1A, RECQL, METTL6, LRP12, LPXN, THAP1, EIF4EBP1,
TCN2, SH3BP1, TKFC, TK2, ARHGAP9, NRBP2, ACAA2, FURIN, RUFY4, ELK4, MSL2, FKBP7, P2RX1, NFATC2IP, ATP6V0A1, PPP1CA, SEPHS2, PTGIR, BORCS5, ALDH3B1, LRRFIP1, JDP2, OBI1, HAUS3, FBXL14,
TSPAN4, CNPPD1, OPA3, PINX1, COPS9, KIFC3, C15orf40, ANP32E, KMT5C, DNAJA3, PPM1L, SAMSN1, UAP1L1, TIMM10B, H1-8, TRAPPC3, RGS1, DAGLB, NECAP2, COASY, REXO1, INSL6, PLIN3, ZNF143, SLC15A3,
GALNT6, BRAF, SFT2D2, DHRS7B, MROH1, TBCD, CNR2, ECT2, RTF2, TM6SF1, TOMM6, SIGLEC10, OXCT1, SLC9A6, IFT80, HSD17B11, B4GALNT1, SRSF1, MAX, UQCRC2, STXBP5, ZDHHC15, JPX, ALKBH6, JUNB,
COQ7, SNX10, DCAF7, SLC45A4, S100A10, UBE2V1, CBFB, MYO9A, DNAJB6, CREM, ITSN2, DGKD, RSF1, MEIS2, TLR6, DPH3, TMEM9, RRAGB, RMDN1, ACTR3, IGFBP4, TIMM8B, RPS6KA4, F11R, PDCD4,
DCK, MBOAT7, NUAK2, PIK3IP1, PMF1, UGCG, TMEM63A, CD86, APH1A, NIPSNAP2, ZBTB24, ILRUN, IRAK4, TREML1, FERRY3, VGLL4, CSF1R, ZYG11B, LMNA, PCED1A, CAPZA1, SHARPIN, DGKA, C2CD2, CPEB2,
DNM1L, GABPB1, SLAIN1, OSBPL11, ZNF560, OR4E2, AP1M1, LAPTM4A, MBD5, SACK1D, PSMC2, TBC1D13, FRMD4A, SOCS1, LGALS9, BTBD10, UBE2D1, CD82, PSIP1, CHKB, DUSP2, LYZ, PGF, SELENOW, CNPY3,
TENT5C, ADAP1, EVI5L, FCGR2A, RASGRP2, ITGAL, DMKN, ARHGAP26, ANXA2, GNG2, RFFL, BTG2, FKBP1B, WDR1, ZNF516, MIR150, VAMP4, ASAH1, HCLS1, SERPINB2, EIF2AK1, MECOM, SLA, PDZD8, H4C16,
SLC7A11, KCNQ5, GSE1, ODAD4, ACSL5, SIN3A, CERS6, TNFRSF13B, CTDP1, CCDC157, JPT1, ZNF385A, SND1, MTMR1, PSAT1, IL1B, DIP2B, SCARNA13, SRGN, GPR18, DIPK1A, CLK3, TOM1L2, CBL, BMP1,
GPR84, TMED5, RAB27A, TXNRD3, TPRKB, SCARNA2, SLC34A3, PLVAP, UBASH3A, PBRM1, ZSCAN21, CRLF3, CDK9, GPR162, SNAP29, OXNAD1, RPP14, DOHH, ITGB7, TOP3B, GOLIM4, GADD45G, HMGA1, INCENP, DNAJC10,
SPAST, MED22, B3GNT2, ARHGAP15, CSF2RB, PRPF18, PLEKHO1, DOK3, PDCD10, DHRS7, TMEM229B, ESRRA, MANBAL, CRBN, TARS3, TTBK2, BTBD9, CCRL2, H4C14, PAWR, NCOA4, MOB2, RPAIN, P4HA1, AFF3,
SPNS2, ABHD4, UBE2F, ADAM17, MOAP1, UBR2, ECH1, SYNJ2, NRM, PCYT1B, UBALD1, RIPOR2, KAZALD1, RHOG, GPR132, GAS2L3, TNS1, SPN, TRIM16, SIRAL1, RHOH, ADD3, ZFP62, LRRC25, DR1,
FBXO6, ARL6IP1, CUTC, KGD4, PLEKHA2, MFN1, NKG7, CLEC12A, MOCOS, C1orf21, MCL1, ANKHD1, SGSH, ANKFY1, CD180, RARS1, DMWD, ANGPTL4, SLC25A37, FKBP1A, B4GALT1, CCDC88C, LTB4R, PHC2, BST1,
NCF1, SASH3, TNK2, PDCD6IP, NFU1, TESC, PALM2AKAP2, RNASE6, RDH12, DOK2, ACOD1, CC2D1B, HAMP, MSTO1, TGFB1, ZNF451, RASA3, GRK5, UNC13A, RPS6KA5, KLF1, MYO1F, CAPN10, DEDD2, TRAK2,
NWD1, RAP1GDS1, TAC4, KIF22, OGFRL1, PLXNB3, CLINT1, TKT, ARHGAP31, EP300, PTAFR, NUCB2, NOL6, SLC39A8, ITGAM, PRKAG1, LY96, F10, GNB1L, RNF125, ZC3HAV1, SLC43A1, RAB5C, HNRNPF, PPP1R16B,
MFSD12, TMOD3, SIT1, AGPAT2, CPAP, CILK1, SLC68A1, MARS2, SLC44A2, ADAM10, RNF181, AGPAT5, MED7, SF3A3, POLM, CSRP1, RUNX3, MGST3, MCMBP, MICAL1, FBXO28, SLAMF1, EBAG9, PRKCSH, TXN2,
NFKBIA, OAT, ZNF609, MAPKAPK2, CHTF8, KRIT1, LRIG2, NAIP, CYREN, UBE2Q1, NDUFA6, MIDEAS, RMC1, IRF5, STIP1, FBXO38, DNTTIP2, FGF11, LACTB2, ARPC5, SOS2, KLHDC2, B4GALT7, ZPR1, DDB1,
POLD3, NCF4, PYGL, GTPBP8, SLC19A2, APBB1IP, TSLP, ZNF91, TICAM2, NFKB2, FYRD1, KLHL42, RNF19A, IFT27, SLC9A1, NEDD9, NKTR, BLTP3A, DCTN2, CYP4F2, SLC33A2, MAPK1IP1L, SDCCAG8, S1PR2, TRIM35,
SCOC, VPS13B, GAPDH, PSMB1, SLC38A1, VPS13C, GTPBP4, ADD1, ITGB2, RNASEL, KMT5A, FEM1B, STT3A, PLET1, TMOD1, SENP2, LYL1, VPS37A, PCLAF, FCGR1A, TSHZ1, ATG16L1, FAM3C, NOX1, KCTD21,
YWHAG, INPP5D, GTF2B, ITPRIP, XK, SLC35H1, YWHAZ, PTPRS, ARID5A, MYO1G, RRM2, D2HGDH, AMBRA1, HS6ST1, INPP1, ST3GAL1, TRIB1, ESYT2, MYO9B, PPP1R12C, SLC37A1, JPT2, CERK, SCAMP2, PFAS,
ALG10B, CYBA, PDE6D, B4GALT4, LY6G5B, TEC, KIAA0930, CEBPD, SLC29A2, SLC25A35, SLC39A4, HBP1, RAB3GAP2, SETDB1, MXI1, NXPE3, OVGP1, ICAM1, DHX33, JAM2, VPS25, JADE2, SLC24A5, MTHFD1L, FTH1,
TEDC1, LIX1L, BAZ2A, TEX26, MICU3, CBFA2T3, PIK3C3, MTARC2, IL18RAP, TMEM25, RFX1, DENND2D, MOCS1, ZEB2, DUSP6, CLASP2, PTPN22, GNA15, P2RY14, AIFM2, OSBP, NFKBIL1, ARL15, TATDN2, ARMCX1,
STAB1, TNFRSF14, NYAP1, WRNIP1, TMEM198B, KLHL6, POLD4, AKNA, SAP30, FBXO42, PTBP3, MATN1, RBM39, VOPP1, PTS, PBXIP1, ATXN7L1, SAMTOR, RELL1, UPP1, FHL3, C11orf71, NIPA1, CPNE2, TMCO1,
INTS13, NRGN, TNFSF13B, TXLNG, PRR13, SELENOM, CCDC191, TUBA1C, PPAN, RNU11, WBP1, HTATIP2, COPS7A, PDP2, GET4, MYBL2, GFM1, SLC36A4, ELOVL5, RAPGEF6, CCP110, TBC1D23, UACA, PTGER3, NOS1AP,
ORAI1, APRT, CYP4F3, SYNE1, TMEM52B, RSPRY1, RPLP2, RELT, QARS, RALY, C8orf58, C1orf54, LAMTOR4, TUBA1A, HDHD3, AACS, G3BP1, DENND1A, CDC42EP2, PARL, TXK, CDK8, SMARCA4, AP5B1, ODR4,
DBNL, TLR2, CYP11A1, CENPN, CEP20, SUGP1, GPD2, PLAC8, KATNIP, PKN1, MOB4, TOMM20L, PLXNA4, UGDH, GAS7, RIT1, PFN3, ATP11B, MOB3C, SLFN5, FCN1, IL6R, DDX23, TBC1D15, ERLIN1,
TNFRSF9, MATR3, SRD5A3, WDFY4, VTI1B, ADGRG5, FAAP20, IER2, DCUN1D2, NFYA, LGALS3BP, ACOT7, TNRC18, RCSD1, C5AR1, PLXDC2, MPHOSPH8, GBP6, PAM16, CIAO2A, ING4, C19orf38, CEACAM1, PGM2L1, ATM,
ZNHIT1, SLC17A4, DNM2, SPCS3, CXCL3, SMPD1, PIK3CG, HPS5, RBM3, ZNF319, SGSM3, NAPSA, PDE4DIP, UCK2, GPR19, MAN2C1, CSDE1, SLC8B1, CXCR2, TMEM209, NUP155, TMEM141, EVI2B, SLC25A25, PLA2G4A,
IER5, DNLZ, ANXA3, ASB1, NPY5R, RASGRP4, MYH9, SLC18A2, VPS26B, FUCA2, CLIP1, HERPUD1, DYNC1H1, TUBB6, CDC45, RILPL1, TOR4A, C5orf63, GID8, ABI2, LITAF, IL21R, ZBTB18, ABCA3, ALG12,
STAT1, PROX1, TMEM273, USF2, VAV3, VIPAS39, ORAI2, ATP2A2, STAT5A, CD24, BEST1, GLIPR1, NAE1, RREB1, RNF115, DGKG, KANK3, RGS7BP, C9orf85, C11orf58, SLF2, RBMX, SMIM5, UNC13D, FBXL15,
PDHA1, TEX30, SRGAP2, ANKRD54, PSMA6, ACAP3, PIK3R6, NDUFAF6, CCDC181, FLT3LG, AKT2, BTK, SERPINB10, ARHGDIA, ARHGEF6, EGFL7, ROCK1, SLMAP, CD93, CSF3R, TTC39C, ABHD10, ADGRL1, ZNF691, PIP4K2A,
KIF23, ZFPM1, CTSC, ZNHIT6, PPM1J, PIAS2, NFKBID, TIMM29, WWP1, IRF7, VSIR, SHOC2, STX7, AMPD3, AP4B1
